Highly expressed in Dermal papilla cell
Rattus norvegicus, miEAA, Cellular miRNAome Highly expressed mature

microRNAs (10):
- rno-miR-125b-5p
- rno-let-7f-5p
- rno-miR-27a-3p
- rno-miR-22-3p
- rno-miR-21-5p
- rno-let-7c-5p
- rno-miR-100-5p
- rno-miR-10b-5p
- rno-miR-143-3p
- rno-miR-127-3p
